Structure: tooth (part 2 of 3)
Species: Mus musculus
Database: Alliance of Genome Resources curated wild-type expression
Identifier: EMAPA:32906
Parent terms: part of jaw
Child terms with annotated genes: lower jaw tooth (1217); upper jaw tooth (943); incisor (1413); tooth mesenchyme (450); molar (1130); tooth epithelium (542); dental pulp (93); tooth substance (29); tooth basement membrane (5); cap stage tooth (108); bell stage tooth (105); tooth root (6); enamel knot (109)
Aspect: anatomical structure
Further genes annotated only to more specific terms: 1351

Genes expressed here, continued:
- Fgf13: (TS22, RNA in situ) PMID:14681479
- Ibsp: (TS27, RT-PCR) PMID:17374359; (TS28, RNA in situ) PMID:15261838; 2 more
- D16Ertd472e: (TS22, RNA in situ) PMID:14681479
- Bpgm (2,3-bisphosphoglycerate mutase): (TS22, RNA in situ) PMID:14681479
- Map2k2: (TS24, immunohistochemistry) PMID:18203667; (TS22, RNA in situ) PMID:14681479
- E4f1: (TS22, RNA in situ) PMID:14681479
- Slc25a5: (TS27, RT-PCR) PMID:17374359
- Calcb: (TS22, RNA in situ) PMID:14681479
- Ascl5: (TS20, immunohistochemistry) PMID:30504223
- Gmppb: (TS22, RNA in situ) PMID:14681479
- Chd2: (TS22, RNA in situ) PMID:14681479
- Foxf1: (TS20, RNA in situ) PMID:26294094; (TS22, RNA in situ) PMID:14681479; 1 more
- Smarcad1: (TS26, RNA in situ) PMID:1489724; (TS23, knock-in reporter) PMID:1489724; 2 more
- Cdk5: (TS22, RNA in situ) PMID:14681479
- Ndufb9: (TS22, RNA in situ) PMID:14681479
- Ptprm: (TS22, RNA in situ) PMID:14681479
- Rrm1: (TS22, RNA in situ) PMID:14681479
- Nfatc3: (TS27, RNA in situ) PMID:15618518
- Yap1: (TS20, immunohistochemistry) PMID:33984529
- Lrp6: (TS22, RNA in situ) PMID:14681479; (TS22, RNA in situ) PMID:27321946
- Cpt1a: (TS22, RNA in situ) PMID:14681479
- Ppat: (TS22, RNA in situ) PMID:14681479
- Pola2: (TS22, RNA in situ) PMID:14681479
- Sik1: (TS22, RNA in situ) PMID:14681479
- Mrc2: (TS27, RNA in situ) PMID:8702911
- mt-Atp6: (TS22, RNA in situ) PMID:14681479
- Slc26a7: (TS22, RNA in situ) PMID:14681479
- Cpe: (TS22, RNA in situ) PMID:14681479
- Pttg1ip: (TS22, RNA in situ) PMID:14681479
- Pkd2: (TS20, RNA in situ) PMID:9716661
- Mgst3: (TS22, RNA in situ) PMID:14681479
- Ctnna1: (TS22, RNA in situ) PMID:14681479
- Pank4: (TS22, RNA in situ) PMID:14681479
- Lamc2: (TS26, immunohistochemistry) PMID:8081888; (TS28, RNA in situ) PMID:8081888; 2 more
- Dlx3 (distal-less homeobox 3): (TS22, RNA in situ) PMID:14681479
- Sec11a: (TS22, RNA in situ) PMID:14681479
- Hsd17b10: (TS22, RNA in situ) PMID:14681479
- Naa50: (TS22, RNA in situ) PMID:14681479
- Cxcl14: (TS20, RNA in situ) PMID:34722506
- Gas5: (TS22, RNA in situ) PMID:14681479
- Dkk4: (TS22, RNA in situ) PMID:14681479
- E2f4: (TS22, RNA in situ) PMID:14681479
- Adi1: (TS22, RNA in situ) PMID:14681479
- Gls2: (TS22, RNA in situ) PMID:14681479
- Gsta2: (TS22, RNA in situ) PMID:14681479
- Nf2: (TS22, RNA in situ) PMID:14681479
- Srm: (TS22, RNA in situ) PMID:14681479
- Cpsf1: (TS27, RNA in situ) PMID:16033648
- Tlx3: (TS27, RNA in situ) PMID:15618518
- Mtmr1: (TS22, RNA in situ) PMID:14681479
- Ttc3: (TS22, RNA in situ) PMID:14681479
- Mthfs: (TS22, RNA in situ) PMID:14681479
- Mageh1: (TS22, RNA in situ) PMID:14681479
- E2f3: (TS22, RNA in situ) PMID:14681479
- Srsf2: (TS27, RNA in situ) PMID:16033648
- Serpinf1: (TS22, RNA in situ) PMID:14681479
- Csnk2a1: (TS22, RNA in situ) PMID:14681479
- Pcbp3: (TS22, RNA in situ) PMID:14681479
- Prkca: (TS22, RNA in situ) PMID:14681479
- Limk1: (TS22, RNA in situ) PMID:27588418
- Pitx2: (TS27, RNA in situ) PMID:15618518; (TS22, RNA in situ) PMID:14681479; 2 more
- Atp5mc2: (TS22, RNA in situ) PMID:14681479
- Ewsr1: (TS27, RNA in situ) PMID:16033648
- Acsl3 (acyl-CoA synthetase long-chain family member 3): (TS22, RNA in situ) PMID:14681479
- Prdx2: (TS22, RNA in situ) PMID:14681479
- Cxxc1: (TS27, RNA in situ) PMID:15618518
- Itpr3: (TS27, RT-PCR) PMID:17374359
- Mylip (myosin regulatory light chain interacting protein): (TS22, RNA in situ) PMID:14681479
- Igf2r: (TS25, RNA in situ) PMID:1319896
- Ets1: (TS22, RNA in situ) PMID:14681479
- Hk2: (TS22, RNA in situ) PMID:14681479
- Zbtb20: (TS22, RNA in situ) PMID:14681479; (TS22, RNA in situ) PMID:17953485
- Trp53 (transformation related protein 53): (TS27, RNA in situ) PMID:15618518; (TS26, RNA in situ) PMID:9651526; 1 more
- Mvk: (TS22, RNA in situ) PMID:14681479
- Rec8: (TS22, RNA in situ) PMID:14681479
- Gmpr: (TS22, RNA in situ) PMID:14681479
- Nsdhl: (TS22, RNA in situ) PMID:14681479
- Krtap12-1: (TS22, RNA in situ) PMID:14681479
- Cyb5r1: (TS22, RNA in situ) PMID:14681479
- mt-Co3: (TS22, RNA in situ) PMID:14681479
- Bmp2: (TS24, RNA in situ) PMID:23891934; (TS24, RNA in situ) PMID:18424784; 5 more
- Id3: (TS27, RNA in situ) PMID:15618518; (TS23, RNA in situ) PMID:7655079
- Gpx6 (glutathione peroxidase 6): (TS22, RNA in situ) PMID:14681479
- Papola: (TS22, RNA in situ) PMID:14681479
- Twf1: (TS22, RNA in situ) PMID:14681479
- Axin2: (TS22, RNA in situ) PMID:27321946
- Papss2: (TS22, RNA in situ) PMID:14681479
- Gja1: (TS22, RNA in situ) PMID:14681479
- Wars2 (tryptophanyl tRNA synthetase 2 (mitochondrial)): (TS22, RNA in situ) PMID:14681479
- Bcor (BCL6 interacting corepressor): (TS21, RNA in situ) PMID:17344103
- Idh3b: (TS22, RNA in situ) PMID:14681479
- Mthfd1: (TS22, RNA in situ) PMID:14681479
- Tbx1 (T-box 1): (TS23, RNA in situ) PMID:11412027
- Tent5a: (TS21, RNA in situ) PMID:19740458
- Pde1b: (TS22, RNA in situ) PMID:17953485; (TS22, RNA in situ) PMID:14681479
- Ptgds: (TS22, RNA in situ) PMID:14681479
- Hars1: (TS22, RNA in situ) PMID:14681479
- Cdh6: (TS22, RNA in situ) PMID:14681479
- Ssh3: (TS22, RNA in situ) PMID:27588418
- Fgf3: (TS22, RNA in situ) PMID:14681479
- Trappc10: (TS22, RNA in situ) PMID:14681479
- Nkx2-4: (TS22, RNA in situ) PMID:14681479
- Etv5: (TS27, RNA in situ) PMID:15618518
- Mtap: (TS22, RNA in situ) PMID:14681479
- Ldha: (TS22, RNA in situ) PMID:14681479
- Cdk5r1: (TS22, RNA in situ) PMID:14681479
- Smad3: (TS27, immunohistochemistry) PMID:28825193
- Fh1: (TS22, RNA in situ) PMID:14681479
- Rfng: (TS25, RNA in situ) PMID:12167404
- Dact2: (TS22, RNA in situ) PMID:16881060
- Plxna1: (TS22, RNA in situ) PMID:15661641
- Ptprt: (TS22, RNA in situ) PMID:14681479; (TS22, RNA in situ) PMID:17953485
- Hsd11b1 (hydroxysteroid 11-beta dehydrogenase 1): (TS22, RNA in situ) PMID:14681479
- Arpc3: (TS27, RT-PCR) PMID:17374359
- Polr2h: (TS22, RNA in situ) PMID:14681479
- Ndufb8: (TS22, RNA in situ) PMID:14681479
- Gpi1: (TS22, RNA in situ) PMID:14681479
- Tcf12: (TS27, RNA in situ) PMID:15618518
- Gan: (TS22, RNA in situ) PMID:14681479
- Braf: (TS26, RNA in situ) PMID:28973166
- Bglap: (TS26, RNA in situ) PMID:12369786
- Alpl: (TS22, RT-PCR) PMID:33195274; (TS24, RT-PCR) PMID:33195274; 2 more
- Dnmt3b: (TS22, RNA in situ) PMID:14681479
- Slc18a2: (TS22, RNA in situ) PMID:14681479
- Suclg1: (TS22, RNA in situ) PMID:14681479
- Msmo1: (TS22, RNA in situ) PMID:14681479
- Slc1a5 (solute carrier family 1 (neutral amino acid transporter), member 5): (TS22, RNA in situ) PMID:14681479
- Cyp26a1: (TS22, RNA in situ) PMID:14681479
- Tmem50b: (TS22, RNA in situ) PMID:14681479
- Tsc22d1: (TS22, RNA in situ) PMID:14681479; (TS25, RNA in situ) PMID:10473130
- Maob: (TS22, RNA in situ) PMID:14681479
- Cbr1: (TS22, RNA in situ) PMID:14681479
- Asf1b: (TS27, RNA in situ) PMID:15618518
- Nr1d2: (TS22, RNA in situ) PMID:14681479
- Rara: (TS22, RNA in situ) PMID:14681479
- Cpxm1: (TS22, RNA in situ) PMID:14681479
- Lsamp: (TS22, RNA in situ) PMID:14681479
- Polr1d: (TS22, RNA in situ) PMID:14681479
- Sparc: (TS27, RNA in situ) PMID:2440898; (TS24, RNA in situ) PMID:11685542
- Macroh2a1: (TS22, RNA in situ) PMID:14681479
- Rps6ka3 (ribosomal protein S6 kinase A3): (TS20, RNA in situ) PMID:24416220
- Grhl2: (TS22, RNA in situ) PMID:14681479
- Rbm11: (TS22, RNA in situ) PMID:14681479
- Fdft1 (farnesyl diphosphate farnesyl transferase 1): (TS22, RNA in situ) PMID:14681479
- Fscn1: (TS22, RNA in situ) PMID:15465486; (TS24, RNA in situ) PMID:15465486
- Nbas (neuroblastoma amplified sequence): (TS21, immunohistochemistry) PMID:29929043
- Adss2: (TS22, RNA in situ) PMID:14681479
- Rogdi: (TS20, RNA in situ) PMID:38172607
- Scube3 (signal peptide, CUB domain, EGF-like 3): (TS20, knock-in reporter) PMID:20957652
- Abl1: (TS22, RNA in situ) PMID:14681479
- Eno2: (TS22, RNA in situ) PMID:14681479
- Ccna2 (cyclin A2): (TS22, RNA in situ) PMID:14681479
- Mettl6: (TS22, RNA in situ) PMID:14681479
- Cox7a2: (TS22, RNA in situ) PMID:14681479
- Pcp4: (TS22, RNA in situ) PMID:14681479; (TS25, RNA in situ) PMID:12609609
- Itpkb: (TS22, RNA in situ) PMID:14681479
- Cs (citrate synthase): (TS22, RNA in situ) PMID:14681479
- Zfp341: (TS27, RNA in situ) PMID:15618518
- Phc1: (TS22, RNA in situ) PMID:14681479
- Siah1b: (TS22, RNA in situ) PMID:14681479
- Pkia: (TS22, RNA in situ) PMID:14681479
- Mta2: (TS27, RNA in situ) PMID:15618518
- Acsl1: (TS22, RNA in situ) PMID:14681479
- Inhba (inhibin beta-A): (TS21, RNA in situ) PMID:7821227
- Bdh1: (TS22, RNA in situ) PMID:14681479
- Uqcr10: (TS22, RNA in situ) PMID:14681479
- Cmas: (TS22, RNA in situ) PMID:14681479
- Vars1: (TS22, RNA in situ) PMID:14681479
- Prim1 (DNA primase, p49 subunit): (TS22, RNA in situ) PMID:14681479
- G3bp2: (TS27, RNA in situ) PMID:16033648
- Pla2g4a: (TS22, RNA in situ) PMID:14681479
- Hnrnpc: (TS27, RNA in situ) PMID:16033648
- Wnt10b (WNT family member 10B): (TS22, RNA in situ) PMID:27321946; (TS22, RNA in situ) PMID:14681479
- Dars1: (TS22, RNA in situ) PMID:14681479
- Vim: (TS22, RNA in situ) PMID:14681479
- Bhlhe22: (TS27, RNA in situ) PMID:15618518
- Uhrf1: (TS27, RNA in situ) PMID:15618518
- Coxfa4: (TS22, RNA in situ) PMID:14681479
- Fzd8: (TS22, RNA in situ) PMID:17953485; (TS22, RNA in situ) PMID:14681479
- Hnrnpdl: (TS27, RNA in situ) PMID:16033648; (TS22, RNA in situ) PMID:14681479
- Polr1a (polymerase (RNA) I polypeptide A): (TS22, RNA in situ) PMID:14681479
- Gsta13: (TS22, RNA in situ) PMID:14681479
- Pi4k2a: (TS22, RNA in situ) PMID:14681479
- Fgf10 (fibroblast growth factor 10): (TS22, RNA in situ) PMID:14681479
- Hoxa9: (TS22, RNA in situ) PMID:14681479; (TS27, RNA in situ) PMID:15618518
- Dusp14: (TS22, RNA in situ) PMID:14681479
- Smarcc1 (SWI/SNF related BAF chromatin remodeling complex subunit C1): (TS27, RNA in situ) PMID:15618518
- G6pc3 (glucose 6 phosphatase, catalytic, 3): (TS22, RNA in situ) PMID:14681479
- Hdac3: (TS21, RNA in situ) PMID:20979029
- Cfdp1: (TS28, northern) PMID:10415329
- Sgk3 (serum/glucocorticoid regulated kinase 3): (TS22, RNA in situ) PMID:14681479
- Chst15: (TS22, RNA in situ) PMID:14681479
- Cox6a1: (TS22, RNA in situ) PMID:14681479
- Etfa: (TS22, RNA in situ) PMID:14681479
- Pole3: (TS27, RNA in situ) PMID:15618518; (TS22, RNA in situ) PMID:14681479
- Txnrd2 (thioredoxin reductase 2): (TS22, RNA in situ) PMID:14681479
- Dusp10: (TS22, RNA in situ) PMID:14681479
- Aldh1a3: (TS22, RNA in situ) PMID:14681479
- Pgrmc1: (TS22, RNA in situ) PMID:14681479
- Arhgap5: (TS22, RNA in situ) PMID:14681479; (TS22, RNA in situ) PMID:17953485
- Svop: (TS22, RNA in situ) PMID:14681479
- Ifngr2: (TS22, RNA in situ) PMID:14681479
- Minpp1: (TS22, RNA in situ) PMID:14681479
- Mthfd1l: (TS22, RNA in situ) PMID:14681479
- Adcy2: (TS22, RNA in situ) PMID:14681479
- Polr1c: (TS22, RNA in situ) PMID:14681479
- Ndufs3: (TS22, RNA in situ) PMID:14681479
- Htr2a: (TS23, immunohistochemistry) PMID:10978843
- Mtmr6: (TS22, RNA in situ) PMID:14681479
- Atm (ataxia telangiectasia mutated): (TS22, RNA in situ) PMID:14681479
- Ppif: (TS27, RT-PCR) PMID:17374359
- Fzd2: (TS22, RNA in situ) PMID:14681479; (TS22, RNA in situ) PMID:17953485
- Tmpo: (TS22, RNA in situ) PMID:14681479
- Rars1: (TS22, RNA in situ) PMID:14681479
- Cdk14: (TS22, RNA in situ) PMID:14681479
- Nfs1: (TS22, RNA in situ) PMID:14681479
- Pde4d: (TS22, RNA in situ) PMID:14681479
- Wars1: (TS22, RNA in situ) PMID:14681479
- Chd7: (TS22, RNA in situ) PMID:16207732
- Kat6b: (TS23, RNA in situ) PMID:22077973
- Ndufa2: (TS22, RNA in situ) PMID:14681479
- Pou3f1 (POU domain, class 3, transcription factor 1): (TS22, RNA in situ) PMID:14681479
- Calm2: (TS22, RNA in situ) PMID:14681479
- Tnrc6a: (TS22, RNA in situ) PMID:14681479
- E2f6: (TS22, RNA in situ) PMID:14681479
- Hand1: (TS22, RNA in situ) PMID:14681479
- Wnt4 (WNT family member 4): (TS22, RNA in situ) PMID:19598129; (TS21, RNA in situ) PMID:19598129
- Gclm: (TS22, RNA in situ) PMID:14681479
- Chst2: (TS22, RNA in situ) PMID:14681479
- Ptk2: (TS27, immunohistochemistry) PMID:28331230; (TS28, immunohistochemistry) PMID:28331230; 1 more
- Arhgap11a (Rho GTPase activating protein 11A): (TS22, RNA in situ) PMID:14681479
- Ryk (receptor-like tyrosine kinase): (TS22, RNA in situ) PMID:14681479
- Arnt (aryl hydrocarbon receptor nuclear translocator): (TS27, RNA in situ) PMID:12502753; (TS25, RNA in situ) PMID:12502753
- Elk3: (TS22, RNA in situ) PMID:14681479
- Gucy1a1 (guanylate cyclase 1, soluble, alpha 1): (TS22, RNA in situ) PMID:14681479
- Rad54b (RAD54 homolog B (S. cerevisiae)): (TS22, RNA in situ) PMID:14681479
- Fubp3: (TS22, RNA in situ) PMID:14681479
- Mtmr7 (myotubularin related protein 7): (TS22, RNA in situ) PMID:14681479
- Frem1: (TS23, immunohistochemistry) PMID:17240369
- Cpt2: (TS22, RNA in situ) PMID:14681479
- Acly (ATP citrate lyase): (TS22, RNA in situ) PMID:14681479
- Prdx6b: (TS22, RNA in situ) PMID:14681479
- Dusp1: (TS22, RNA in situ) PMID:14681479
- Gclc: (TS22, RNA in situ) PMID:14681479
- Arnt2: (TS27, RNA in situ) PMID:12502753; (TS23, RNA in situ) PMID:12502753; 1 more
- Aldh4a1: (TS22, RNA in situ) PMID:14681479
- Sptlc2: (TS22, RNA in situ) PMID:14681479
- Ntan1 (N-terminal Asn amidase): (TS22, RNA in situ) PMID:14681479
- Ca2: (TS22, RNA in situ) PMID:14681479
- Cbr3: (TS22, RNA in situ) PMID:14681479
- Polr2l: (TS22, RNA in situ) PMID:14681479
- Mtf2: (TS22, RNA in situ) PMID:14681479
- Map2k7 (mitogen-activated protein kinase kinase 7): (TS22, RNA in situ) PMID:9405446; (TS26, RNA in situ) PMID:9405446; 1 more
- Eno1: (TS22, RNA in situ) PMID:14681479
- Dpm1: (TS22, RNA in situ) PMID:14681479
- Nek6: (TS22, RNA in situ) PMID:14681479
- Osr1: (TS27, RNA in situ) PMID:15618518
- Kif4: (TS22, RNA in situ) PMID:14681479
- G3bp1: (TS27, RNA in situ) PMID:16033648; (TS22, RNA in situ) PMID:14681479
- Plxna3: (TS22, RNA in situ) PMID:14681479
- Nhs: (TS24, RNA in situ) PMID:14564667
- Ip6k1: (TS22, RNA in situ) PMID:14681479
- Penk (preproenkephalin): (TS22, RNA in situ) PMID:14681479
- Kpna4: (TS22, RNA in situ) PMID:14681479
- Numb: (TS28, western) PMID:23841055
- Spdef: (TS22, RNA in situ) PMID:14681479
- Txnip: (TS22, RNA in situ) PMID:14681479
- Enc1: (TS22, RNA in situ) PMID:14681479
- Xpo1: (TS22, RNA in situ) PMID:14681479
- Atp6v1d (ATPase, H+ transporting, lysosomal V1 subunit D): (TS22, RNA in situ) PMID:14681479
- Rpl27: (TS27, RT-PCR) PMID:17374359
- Ppp2ca: (TS22, RNA in situ) PMID:14681479
- Ide: (TS22, RNA in situ) PMID:14681479
- Ldhb: (TS22, RNA in situ) PMID:14681479
- Kbtbd3: (TS27, RNA in situ) PMID:15618518
- Ankrd11: (TS27, immunohistochemistry) PMID:33996804
- Pbk: (TS22, RNA in situ) PMID:14681479
- Tkt: (TS22, RNA in situ) PMID:14681479
- Plcd1: (TS22, RNA in situ) PMID:14681479
- Pura: (TS22, RNA in situ) PMID:14681479
- Gabrb1: (TS22, RNA in situ) PMID:14681479; (TS22, RNA in situ) PMID:17953485
- Fzd1: (TS22, RNA in situ) PMID:14681479
- Phf21a: (TS27, RNA in situ) PMID:15618518
- Wwtr1: (TS20, immunohistochemistry) PMID:33984529
- Hpgds: (TS22, RNA in situ) PMID:14681479
- Nampt: (TS22, RNA in situ) PMID:14681479
- Srpk1: (TS22, RNA in situ) PMID:14681479
- Mif: (TS22, RNA in situ) PMID:14681479
- Cnot1 (CCR4-NOT transcription complex, subunit 1): (TS22, RNA in situ) PMID:14681479
- Adsl: (TS22, RNA in situ) PMID:14681479
- Cox5b: (TS22, RNA in situ) PMID:14681479
- Wnt3a (WNT family member 3A): (TS22, RNA in situ) PMID:14681479; (TS22, RNA in situ) PMID:17953485
- Mis18a: (TS22, RNA in situ) PMID:14681479
- Pde4b (phosphodiesterase 4B, cAMP specific): (TS22, RNA in situ) PMID:14681479
- Entpd3 (ectonucleoside triphosphate diphosphohydrolase 3): (TS22, RNA in situ) PMID:14681479
- Nudc: (TS22, RNA in situ) PMID:14681479
- Chst11: (TS23, RNA in situ) PMID:12351172
- Dvl2: (TS25, RNA in situ) PMID:16487141
- Aplp1: (TS27, RT-PCR) PMID:17374359
- Vps72: (TS27, RNA in situ) PMID:15618518
- Ajuba: (TS27, RNA in situ) PMID:15618518
- Neurog1: (TS22, RNA in situ) PMID:17953485
- Cdk1: (TS22, RNA in situ) PMID:9547506; (TS22, RNA in situ) PMID:14681479
- Lgr4: (TS21, RNA in situ) PMID:24616052
- Hoxa2: (TS22, RNA in situ) PMID:14681479
- Fgf1: (TS22, RNA in situ) PMID:14681479
- Rad21: (TS22, RNA in situ) PMID:14681479
- Col4a1: (TS20, immunohistochemistry) PMID:42239665; (TS22, RNA in situ) PMID:14681479
- Ogt: (TS22, RNA in situ) PMID:14681479
- Aurkb: (TS22, RNA in situ) PMID:14681479
- Adk: (TS22, RNA in situ) PMID:14681479
- Sdhd: (TS22, RNA in situ) PMID:14681479
- Dld: (TS22, RNA in situ) PMID:14681479
- Hadha: (TS22, RNA in situ) PMID:14681479
- Hes7: (TS27, RNA in situ) PMID:15618518
- Cldn4: (TS28, RT-PCR) PMID:20844758
- Cdh11: (TS22, RNA in situ) PMID:14681479
- Lama3: (TS26, immunohistochemistry) PMID:8081888; (TS26, RNA in situ) PMID:8081888; 2 more
- Ankrd6: (TS23, RNA in situ) PMID:12203740
- Srd5a1: (TS22, RNA in situ) PMID:14681479
- Mtpn: (TS22, RNA in situ) PMID:14681479
- Vwde: (TS27, RT-PCR) PMID:34957547; (TS27, northern) PMID:34957547
- Pla2g2f: (TS22, RNA in situ) PMID:14681479
- Pank1: (TS22, RNA in situ) PMID:14681479
- Uqcrh: (TS22, RNA in situ) PMID:14681479
- En1: (TS22, RNA in situ) PMID:14681479
- Sfn: (TS22, RNA in situ) PMID:14681479
- Frat2: (TS22, RNA in situ) PMID:14681479
- Ndst1: (TS22, RNA in situ) PMID:14681479
- Pafah1b2: (TS22, RNA in situ) PMID:14681479
- Gna11: (TS27, RT-PCR) PMID:17374359
- Gdi2: (TS22, RNA in situ) PMID:14681479
- Lef1: (TS22, RNA in situ) PMID:7958926; (TS22, RNA in situ) PMID:14681479; 2 more
- P4ha1: (TS22, RNA in situ) PMID:14681479
- Dusp7: (TS22, RNA in situ) PMID:14681479
- Magel2: (TS22, RNA in situ) PMID:27436578
- Srsf1: (TS27, RNA in situ) PMID:16033648
- Sema5a: (TS22, RNA in situ) PMID:14681479
- Phb2: (TS22, RNA in situ) PMID:14681479
- Cask: (TS22, RNA in situ) PMID:14681479
- Supt16: (TS22, RNA in situ) PMID:14681479
- Pdhx (pyruvate dehydrogenase complex, component X): (TS22, RNA in situ) PMID:14681479
- Prkd3: (TS22, RNA in situ) PMID:14681479
- Wnt6 (WNT family member 6): (TS22, RNA in situ) PMID:14681479
- Hsd17b12: (TS22, RNA in situ) PMID:14681479
- Zswim6: (TS27, immunohistochemistry) PMID:25105228
- Clock: (TS25, immunohistochemistry) PMID:21156215; (TS28, immunohistochemistry) PMID:21156215; 1 more
- Irx1: (TS22, RNA in situ) PMID:14681479; (TS27, RT-PCR) PMID:36773339
- Polr3h: (TS22, RNA in situ) PMID:14681479
- Lsp1: (TS24, RNA in situ) PMID:7706408
- Slc38a10: (TS22, RNA in situ) PMID:14681479
- Eda: (TS20, RNA in situ) PMID:11023871
- Foxd1: (TS22, RNA in situ) PMID:14681479
- Sgo1: (TS22, RNA in situ) PMID:14681479
- Acaa1a: (TS22, RNA in situ) PMID:14681479
- Lss: (TS22, RNA in situ) PMID:14681479
- Alg10: (TS22, RNA in situ) PMID:14681479
- Scd1: (TS22, RNA in situ) PMID:14681479
- Acot7: (TS22, RNA in situ) PMID:14681479
- Pou3f2: (TS27, RNA in situ) PMID:15618518
- Adat1: (TS22, RNA in situ) PMID:14681479
- Ahcyl2: (TS22, RNA in situ) PMID:14681479
- Actb: (TS27, RT-PCR) PMID:17374359
- Ptbp1: (TS27, RNA in situ) PMID:16033648
- Smarca4: (TS22, RNA in situ) PMID:14681479
- Fdps: (TS22, RNA in situ) PMID:14681479
- Ncoa6: (TS22, RNA in situ) PMID:14681479; (TS27, RNA in situ) PMID:10681503
- Polr2j: (TS22, RNA in situ) PMID:14681479
- Atp6v1b2: (TS22, RNA in situ) PMID:14681479
- Bcat2: (TS22, RNA in situ) PMID:14681479
- Snw1: (TS22, RNA in situ) PMID:14681479
- Sertad4b: (TS22, RNA in situ) PMID:14681479
- Tk1: (TS22, RNA in situ) PMID:14681479
- Plcb1: (TS22, RNA in situ) PMID:14681479
- Ndufs1: (TS22, RNA in situ) PMID:14681479
- Fgf11: (TS22, RNA in situ) PMID:14681479
- Oprd1: (TS22, RNA in situ) PMID:9502813
- Polr3e: (TS22, RNA in situ) PMID:14681479
- Bmp4: (TS22, RNA in situ) PMID:23891934; (TS22, RNA in situ) PMID:14681479; 4 more
- St6gal1: (TS22, RNA in situ) PMID:14681479
- Odc1: (TS22, RNA in situ) PMID:14681479
- B4gat1: (TS22, RNA in situ) PMID:14681479
- Negr1: (TS22, RNA in situ) PMID:14681479
- Kif11: (TS22, RNA in situ) PMID:14681479
- Stk26: (TS22, RNA in situ) PMID:14681479
- Nfia: (TS22, RNA in situ) PMID:14681479
- Elovl5: (TS22, RNA in situ) PMID:14681479
- Tacstd2: (TS22, RNA in situ) PMID:15556938
- Cdk11b: (TS22, RNA in situ) PMID:14681479
- Map3k2: (TS22, RNA in situ) PMID:14681479
- Pigq: (TS22, RNA in situ) PMID:14681479
- Impdh2: (TS22, RNA in situ) PMID:14681479
- Smim11: (TS22, RNA in situ) PMID:14681479
- Dkk3: (TS27, RNA in situ) PMID:15759274
- Sbk1: (TS22, RNA in situ) PMID:14681479
- Zhx3: (TS22, RNA in situ) PMID:14681479
- Pfn2: (TS27, RT-PCR) PMID:17374359
- Ofd1: (TS22, RNA in situ) PMID:11179005; (TS24, RNA in situ) PMID:11179005
- Tecpr1: (TS22, RNA in situ) PMID:17953485
- Crat: (TS22, RNA in situ) PMID:14681479
- Bnip3l: (TS22, RNA in situ) PMID:14681479
- Cd248: (TS21, knock-in reporter) PMID:21402174; (TS22, knock-in reporter) PMID:21402174
- Foxj1: (TS27, western) PMID:18723525
- Rarg: (TS24, RNA in situ) PMID:1353971; (TS22, RNA in situ) PMID:1353971; 1 more
- Myc: (TS27, RNA in situ) PMID:15618518
- Hmgcs1: (TS22, RNA in situ) PMID:14681479
- Slc35f2: (TS22, RNA in situ) PMID:14681479
- Ctnnb1: (TS22, RNA in situ) PMID:14681479; (TS27, RT-PCR) PMID:17374359; 7 more
- Hsd3b4: (TS22, RNA in situ) PMID:14681479
- Kazald1: (TS28, RNA in situ) PMID:15261838; (TS27, RNA in situ) PMID:15261838
- Cstb: (TS22, RNA in situ) PMID:14681479
- Rpn2: (TS22, RNA in situ) PMID:14681479
- Ahcy: (TS22, RNA in situ) PMID:14681479
- Suv39h2: (TS22, RNA in situ) PMID:14681479
- Trim9: (TS22, RNA in situ) PMID:14681479; (TS22, RNA in situ) PMID:17953485
- Gnpat: (TS22, RNA in situ) PMID:14681479
- Abcf2: (TS22, RNA in situ) PMID:14681479
- Tcf7l2: (TS27, RNA in situ) PMID:15618518; (TS22, RNA in situ) PMID:17953485; 1 more
- Dab1: (TS22, RNA in situ) PMID:14681479
- Mcm7: (TS22, RNA in situ) PMID:14681479
- Hs3st3b1 (heparan sulfate (glucosamine) 3-O-sulfotransferase 3B1): (TS22, RNA in situ) PMID:14681479
- Otp: (TS22, RNA in situ) PMID:14681479
- Sfpq: (TS27, RNA in situ) PMID:16033648
- Nme1: (TS22, RNA in situ) PMID:14681479
- Ctps1: (TS22, RNA in situ) PMID:14681479
- Mlycd: (TS22, RNA in situ) PMID:14681479
- Prdx6: (TS22, RNA in situ) PMID:14681479
- Prelid2: (TS23, RNA in situ) PMID:19847657
- Mapkbp1: (TS22, RNA in situ) PMID:14681479
- Ghitm: (TS22, RNA in situ) PMID:14681479
- Slc38a7: (TS22, RNA in situ) PMID:14681479
- Hmox2: (TS22, RNA in situ) PMID:14681479
- Bdp1: (TS22, RNA in situ) PMID:14681479
- Aldh7a1: (TS22, RNA in situ) PMID:14681479
- Rnps1: (TS27, RNA in situ) PMID:16033648
- Dpysl3: (TS22, RNA in situ) PMID:14681479
- Thbd: (TS25, immunohistochemistry) PMID:28306049; (TS23, immunohistochemistry) PMID:28306049; 2 more
- Ndufa6: (TS22, RNA in situ) PMID:14681479
- Dsg2: (TS22, RNA in situ) PMID:9404003
- Postn: (TS24, immunohistochemistry) PMID:18040074
- Wnt1: (TS22, RNA in situ) PMID:17953485; (TS22, RNA in situ) PMID:14681479
- Nek7: (TS22, RNA in situ) PMID:14681479
- Cd38: (TS22, RNA in situ) PMID:14681479
- Rnf11: (TS22, RNA in situ) PMID:14681479
- Bmpr1a (bone morphogenetic protein receptor, type 1A): (TS22, RNA in situ) PMID:14681479
- Icmt: (TS22, RNA in situ) PMID:14681479
- Phf2: (TS22, RNA in situ) PMID:14681479
- Iars2: (TS22, RNA in situ) PMID:14681479
- Syt5: (TS22, RNA in situ) PMID:14681479
- Cox7c: (TS22, RNA in situ) PMID:14681479
- Btg3: (TS22, RNA in situ) PMID:14681479
- Aldh1a2: (TS22, RNA in situ) PMID:14681479
- Cox5a: (TS22, RNA in situ) PMID:14681479
- Espl1: (TS22, RNA in situ) PMID:14681479
- Mapk1: (TS27, immunohistochemistry) PMID:28825193; (TS22, RNA in situ) PMID:14681479
- Psap (prosaposin): (TS22, RNA in situ) PMID:14681479
- Rrm2: (TS22, RNA in situ) PMID:14681479
- Gstm5: (TS22, RNA in situ) PMID:14681479
- Ftcd: (TS22, RNA in situ) PMID:14681479
- Anp32a: (TS22, RNA in situ) PMID:14681479
- Rnaset2b: (TS22, RNA in situ) PMID:14681479
- Six1: (TS20, RNA in situ) PMID:39101661
- Nr2c2: (TS24, RNA in situ) PMID:9593676
- Cemip2: (TS22, RNA in situ) PMID:14681479; (TS22, RNA in situ) PMID:17953485
- Ywhag: (TS22, RNA in situ) PMID:14681479
- Acadl: (TS22, RNA in situ) PMID:14681479
- Esco2: (TS22, RNA in situ) PMID:14681479
- Fgfr2: (TS22, RNA in situ) PMID:14681479
- Ano1: (TS26, RNA in situ) PMID:19059364; (TS22, RNA in situ) PMID:14681479
- Npnt: (TS23, immunohistochemistry) PMID:19944102; (TS22, RT-PCR) PMID:28345658
- Akr1a1: (TS22, RNA in situ) PMID:14681479
- Csgalnact1: (TS22, RNA in situ) PMID:14681479
- Pmel: (TS22, RNA in situ) PMID:14681479
- Uqcrc1: (TS22, RNA in situ) PMID:14681479
- Grin1: (TS22, RNA in situ) PMID:17953485; (TS22, RNA in situ) PMID:14681479
- Os9: (TS22, RNA in situ) PMID:14681479
- Ext1: (TS22, RNA in situ) PMID:14681479
- Hacd1: (TS23, RNA in situ) PMID:10644438
- Slc27a3: (TS22, RNA in situ) PMID:14681479
- Cox4i1: (TS22, RNA in situ) PMID:14681479
- Actc1 (actin, alpha, cardiac muscle 1): (TS22, RNA in situ) PMID:14681479
- Rps6ka6: (TS20, RNA in situ) PMID:24416220
